Organism: Xenopus laevis
Source: Gene Ontology annotations
Aspect: molecular function
Evidence codes: IDA direct assay; IEA electronic annotation; IPI physical interaction; ISA sequence alignment

Genes annotated directly (5):
- fkbp1a.L (FKBP prolyl isomerase 1A L homeolog): enables, ISA PMID:11341768
- foxh1.2.L (forkhead box H1, gene 2 L homeolog): enables, IPI with UniProtKB:Q91912 PMID:14729957; IEA
- foxh1.L (forkhead box H1 L homeolog): enables, IDA PMID:10349617; IPI with UniProtKB:Q91912 PMID:10691736; IPI with UniProtKB:Q91912 PMID:12050132; IPI with UniProtKB:Q91912 PMID:14729957; 2 more
- gtf2ird1.S (GTF2I repeat domain containing 1 S homeolog): enables, IPI with UniProtKB:Q62432 PMID:11937490; IPI with UniProtKB:Q8BUN5 PMID:11937490
- pou5f3.2.L (POU class 5 homeobox 3, gene 2 L homeolog): enables, IDA PMID:15292233; IDA PMID:18922797

Genes annotated directly: enables, IEA (7):
ski.L ski.S skil.L skil.S skor1.L skor1.S smad2.L

Further genes annotated to more specific terms (4):
- ldlrad4.L (low density lipoprotein receptor class A domain containing 4 L homeolog)
- ldlrad4.S (low density lipoprotein receptor class A domain containing 4 S homeolog)
- pmepa1.L (prostate transmembrane protein, androgen induced 1 L homeolog)
- pmepa1.S (prostate transmembrane protein, androgen induced 1 S homeolog)

GO term: SMAD binding
Binding to a SMAD signaling protein.
Identifier: GO:0046332
Parent terms: is a protein binding
Child terms with annotated genes: R-SMAD binding (4)
